# familial focal epilepsy with variable foci 4

Organism: Rattus norvegicus
Source: Rat Genome Database disease ontology annotations
Evidence codes: ISO sequence orthology

A familial focal epilepsy with variable foci that is characterized by onset of focal seizures in the first years of life and that has material basis in heterozygous mutation in the SCN3A gene on chromosome 2q24.

Genes annotated directly (1):
- Scn3a (sodium voltage-gated channel alpha subunit 3): ISO from OMIM; ISO from ClinVar PMID:18242854

Identifier: DOID:0081424
Synonyms: FFEVF4
Parent terms: is a familial focal epilepsy with variable foci
